# baclofen

Organism: Homo sapiens
Source: DSigDB
Evidence: text mining of abstracts

Genes named with it (13):
- TACR2 (tachykinin receptor 2): PMID 20599733, 21419765, 22579911, 23262301, 22761875, 24808825
- MTG1 (mitochondrial ribosome associated GTPase 1): PMID 21954301, 21756923, 22982185, 23447585, 23544432
- PRDX2 (peroxiredoxin 2): PMID 24607242, 21762014, 21719794, 23821368, 23369054, 22761875
- CSF2 (colony stimulating factor 2): PMID 22548189, 21751071, 20853002, 22457313, 22208328, 22681318
- GAD2 (glutamate decarboxylase 2): PMID 20599733, 20599733, 22860119, 22062771, 21964521, 20577094
- SLC25A20 (solute carrier family 25 member 20): PMID 20082295, 20082295, 21820173, 20142297, 20142297, 23447585
- CA3 (carbonic anhydrase 3): PMID 20082295, 24796812, 23980149, 20142297, 23152154, 24771688
- SLC6A3 (solute carrier family 6 member 3): PMID 23010137, 23186302, 20201813, 23834241, 21119092, 22319197
- NONO (non-POU domain containing octamer binding): PMID 22457508, 23039920, 21347440, 21347440, 21532213
- DDR2 (discoidin domain receptor tyrosine kinase 2): PMID 21713109, 24525635, 24464489, 24025066, 22652162, 24688019
- ATP4A (ATPase H+/K+ transporting subunit alpha): PMID 20680164, 20663054, 24563276, 23078809, 21950809
- ACIN1 (apoptotic chromatin condensation inducer 1): PMID 20054525, 19878670, 19796903, 22492053, 21414101, 24062084
- MTR (5-methyltetrahydrofolate-homocysteine methyltransferase): PMID 23548099, 24314678, 21533331, 21476822, 20680037, 21927053
